vesicle organization (GO:0016050)
Caenorhabditis elegans, WormEnrichr library GO Biological Process 2018

Set type: genes annotated to a Gene Ontology biological process

Genes (40):
- aex-4 (t-SNARE protein aex-4)
- alx-1 (Apoptosis-linked gene 2-interacting protein X 1)
- C56A3.8 (Phosphatidylinositol 4-kinase type 2)
- ced-1 (Cell death abnormality protein 1)
- chc-1 (putative clathrin heavy chain 1)
- gldi-4 (ZZ-type domain-containing protein)
- gos-28 (Golgi SNAP receptor complex member 1)
- inpp-1 (Inositol polyphosphate-related phosphatase domain-containing protein)
- maa-1 (ACB domain-containing protein)
- ric-4 (Synaptosomal-associated protein)
- sar-1 (Small COPII coat GTPase SAR1)
- snap-29 (Soluble NSF attachment protein 29)
- snt-1 (C2 domain-containing protein;Synaptotagmin-1)
- snt-2 (Synaptotagmin 2)
- snt-3 (C2 domain-containing protein)
- snt-4 (C2 domain-containing protein)
- snt-5 (C2 domain-containing protein)
- snt-6 (C2 domain-containing protein)
- snt-7 (C2 domain-containing protein)
- snx-1 (PX domain-containing protein)
- sqst-1 (ZZ-type domain-containing protein)
- sqst-2 (ZZ-type domain-containing protein)
- sqst-3 (ZZ-type domain-containing protein)
- sqst-4 (ZZ-type domain-containing protein)
- sqst-5 (ZZ-type domain-containing protein)
- syx-16 (t-SNARE coiled-coil homology domain-containing protein)
- syx-17 (t-SNARE coiled-coil homology domain-containing protein)
- syx-2 (Putative syntaxin-2)
- syx-3 (Putative syntaxin-3)
- syx-4 (Putative syntaxin-4)
- syx-5 (Putative syntaxin-5)
- syx-7 (t-SNARE coiled-coil homology domain-containing protein)
- unc-108 (Ras-related protein Rab-2)
- unc-26 (Synaptojanin)
- unc-64 (Syntaxin-1A homolog)
- vamp-8 (V-SNARE coiled-coil homology domain-containing protein)
- vps-11 (Vacuolar protein sorting-associated protein 11 homolog)
- vps-18 (Vacuolar protein sorting-associated protein 18 homolog)
- Y37D8A.25 (PH domain-containing protein)
- ZC8.6 (Phosphatidylinositol 4-kinase type 2)
